Disease: 46,XY sex reversal 6
Species: Mus musculus
Database: Alliance of Genome Resources disease annotations
Description: A 46 XY sex reversal characterized by an XY karyotype, phenotypically female genitalia and failure to develop secondary sexual characteristics at puberty including menstruation that has material basis in heterozygous mutation in the MAP3K1 gene on chromosome 5q11.2.
Identifier: DOID:0111769
Synonyms: 46,XY GONADAL DYSGENESIS, PARTIAL OR COMPLETE, MAP3K1-RELATED; 46,XY sex reversal, type 6; MAP3K1-related 46,XY sex reversal, partial or complete; SRXY6
Parent terms: is a autosomal dominant disease; is a 46,XY complete gonadal dysgenesis
Evidence codes: IEA electronic annotation

Associated genes (1):
- Map3k1 (mitogen-activated protein kinase kinase kinase 1): implicated via orthology, IEA based on MAP3K1 (Hsa)
